Organism: Mus musculus
Source: Alliance of Genome Resources curated wild-type expression
Aspect: anatomical structure

Genes expressed here (2):
- Acta2 (actin alpha 2, smooth muscle, aorta): (TS27, immunohistochemistry) PMID:32667624; (TS25, immunohistochemistry) PMID:32667624
- Mgp (matrix Gla protein): (TS26, RNA in situ) PMID:7754814

Structure: uterine horn muscular layer
Identifier: EMAPA:29034
Parent terms: part of uterine horn
